Gene list: Human granulocytic ehrlichiosis
Species: Homo sapiens
Database: Enrichr library Rare Diseases AutoRIF ARCHS4 Predictions
Set type: genes associated with a disease
Resource: https://amp.pharm.mssm.edu/geneshot/

Genes (200):
EHD1, THEMIS2, IL6R, CYBB, CTSZ, WIPF1, ITGAX, NFAM1, TBXAS1, TYMP, RNF149, PIM3, LILRB1, NINJ1, C5AR1, TGFB1, PLEKHO2, LILRB4, MYO9B, AOAH, TNFRSF1B, NCF1B, CD274, MSC, PARP12,
EHBP1L1, TOM1, ADGRE2, ARAP1, ALOX5, ELF4, LGALS9, PLEKHO1, STXBP2, STX11, RASSF5, LILRA6, SH3BP1, GMIP, SMAP2, TLR4, MAPKAPK2, ADORA2A, SLC2A6, SECTM1, AMPD3, BCL3, HCK, MMP19, CREG1,
VASP, CCR1, LCP1, SLAMF7, TAP1, LRRC25, HK3, SLC43A2, SIRPA, SPI1, GRN, CHST15, IRF5, SLC15A3, TNIP1, TNF, MOB3C, TLR2, ZC3H12A, LYN, MGAT1, IL1RN, PFKFB3, HLA-B, CYBA,
CLEC4E, N4BP1, NFKB1, CCR5, STAT6, PARP10, SPHK1, STK40, PPP1R18, LSP1, C3AR1, FGR, PILRA, LILRB2, CYTH1, FMNL1, EFHD2, WAS, CD4, RNF19B, GNAI2, GPSM3, PIK3R5, SBNO2, LAPTM5,
RELT, APOBR, FCER1G, NADK, FERMT3, IFI30, TMEM127, NCF2, PTPN6, HLA-A, CEBPB, IFNGR2, MX2, NCF4, SOCS3, LITAF, ELL, CD53, TYROBP, EMILIN2, MYD88, ARHGAP27, FCGRT, LACTB, PPM1M,
PSAP, PRKCD, VSIR, OASL, TRAF1, HELZ2, CCRL2, GPR132, OGFR, PLAUR, NOD2, GPR84, MAP2K3, CYTH4, VAV1, ICAM1, OSCAR, PIK3AP1, IRF1, NFKBIE, SQOR, IRF7, PLCB2, TCIRG1, SIGLEC1,
NCF1C, RHOG, DOCK2, AP5B1, CTSS, SRC, ARRB2, LILRB3, CHST11, IL10RA, HCLS1, MPEG1, RPS6KA1, LCP2, MYO1G, AQP9, ADAM8, TLR8, HLA-E, ADGRE5, ARHGAP30, UNC93B1, IL17RA, TNFAIP2, NFKB2,
TNFRSF14, ACSL1, CD163, GRAMD1A, PTAFR, TRIM25, NCF1, RELB, STAT5A, DHX58, CD68, MYO1F, NCKAP1L, ADA2, CD40, CASP5, RAPGEF1, CD14, RIN3, CSF2RB, NPL, TICAM1, MAN2B1, GBP2, SIGLEC9
